pharyngeal arch artery morphogenesis
Danio rerio, ZFIN single-gene phenotypes, by affected structure or process

The process in which the anatomical structures of a pharyngeal arch artery is generated and organized. The pharyngeal arch arteries are a series of six paired embryological vascular structures, the development of which give rise to several major arteries, such as the stapedial artery, the middle meningeal artery, the internal carotid artery and the pulmonary artery.

Identifier: GO:0061626
Parent terms: is a artery morphogenesis; part of pharyngeal system development
Aspect: biological process

Genes whose perturbation gives this phenotype (1):
- chd7 (chromodomain helicase DNA binding protein 7): (process quality) chd7<sr5/sr5>; hu7185Tg ZDB-PUB-221227-3
